# High myopia-sensorineural deafness syndrome

Organism: Homo sapiens
Source: Orphanet rare diseases and associated genes

High myopia-sensorineural deafness syndrome is a rare genetic disease characterized by high myopia, typically ranging from -6.0 to -11.0 diopters, and moderate to profound, bilateral, progressive sensorineural hearing loss with prelingual-onset. Affected individuals do not present other systemic, ocular or connective tissue manifestations.

Associated genes (1):
- SLITRK6 (SLIT and NTRK like family member 6): disease-causing germline mutation(s) (loss of function), PMID:23543054

Identifier: ORPHA:363396
Parent terms: is a Structural developmental eye defect; is a Rare syndromic genetic deafness; is a Structural developmental eye defect of genetic origin
